Phenotype: solid lens vesicle
Species: Danio rerio
Database: ZFIN single-gene phenotypes, by affected structure or process
Description: Portion of tissue that gives rise to the lens. The lens of the zebrafish forms by delamination of lens placodal cells and not through invagination. This results in a solid spherical mass as opposed to a hollow lens vesicle. Detachment of the solid lens vesicle of zebrafish at 24-26 hpf is accomplished in part by apoptosis, similar to mammals.
Identifier: ZFA:0001679
Synonyms:  immature lens; lens mass; lens vesicle
Parent terms: is a anatomical entity; is a portion of tissue; part of immature eye
Aspect: zebrafish anatomy

Genes whose perturbation gives this phenotype (10):
- fbxo5 (F-box protein 5): (decreased size) fbxo5<x1/x1> ZDB-PUB-130514-1; (protruding out of immature eye) fbxo5<x1/x1> ZDB-PUB-130514-1
- fzd5 (frizzled class receptor 5): (decreased amount) w25Tg + MO3-fzd5 ZDB-PUB-160226-12
- arl6ip1 (ARL6 interacting reticulophagy regulator 1): (decreased size) AB + MO1-arl6ip1 ZDB-PUB-120326-14; (decreased size) AB + MO2-arl6ip1 ZDB-PUB-120326-14
- gata3 (GATA binding protein 3): (decreased distribution) TU + MO1-gata3 ZDB-PUB-140722-10
- pcdh10a (protocadherin 10a): (absent) pcdh10a<co1000/co1000> ZDB-PUB-180401-3
- fgfr4 (fibroblast growth factor receptor 4): (morphology) WT + MO1-fgfr4 ZDB-PUB-071227-2; (morphology) WT + MO2-fgfr4 ZDB-PUB-071227-2
- mipb (major intrinsic protein of lens fiber b): (decreased amount) mipb<zf4068/zf4068> (TU) ZDB-PUB-230628-49
- pnocb (prepronociceptin b): (decreased size) WT + MO1-pnocb ZDB-PUB-130816-43; (decreased size) WT + MO1-pnocb + MO2-pnocb ZDB-PUB-130816-43; (decreased size) WT + MO2-pnocb ZDB-PUB-130816-43
- hmx1 (H6 family homeobox 1): (apoptotic process decreased occurrence) WT + MO1-hmx1 ZDB-PUB-121019-32
- pax6b (paired box 6b): (decreased amount) pax6b<tq253a/tq253a> ZDB-PUB-200620-15
